Transcription factor: NFATC4 (nuclear factor of activated T cells 4)
Species: Homo sapiens
Database: ChEA3 tissue library, cervix
Content: genes co-expressed with the factor in samples of this tissue

Co-expressed genes (300):
AXIN2, PRUNE2, DPYSL3, AGTR1, APBB1, MRC2, ATP8B2, ADAM33, KANK2, TRPC3, SSC5D, MAP1A, C1R, CPXM1, SNAP91, FMOD, SERPINF1, CAPN6, PBXIP1, NIPAL2, CD248, MICAL1, ANPEP, TPST1, IRS1,
MXRA8, ZCCHC24, CYBRD1, CA12, PDGFRA, RNF144A, GPRASP2, ISLR, PCDHB5, COL1A2, PCDHB3, PCDHB4, ADGRL2, ANGPTL2, MAP1B, WT1, COL3A1, SLC2A12, PCDHA7, SH3PXD2B, PRRX1, PTGFR, GPC6, SOBP, CNRIP1,
WNT2, PLPP4, COL14A1, COL24A1, PCDHA8, CXCL12, GAS1, PCDHGB2, TIMP2, CTTNBP2, THY1, DCN, COL6A2, RBM24, AEBP1, METTL24, HTRA1, FSTL1, RP11-578F21.10, FBLN1, AMOT, EMILIN1, PCDHA6, C1S, FGF7,
SERPING1, HFM1, AASS, SYNDIG1, ZEB1, PAM, XPNPEP2, SLC40A1, PCDHA3, TWIST1, PCDHGB4, TMOD1, COL1A1, MAPK10, FAM20A, LOXL1, HSPB6, SNX9, SPON2, FAM162B, BACE1, PARVA, THBS2, SLC2A10, NDN,
RASL12, SALL1, VAT1L, TWIST2, CLIC4, BEND6, SEMA3C, CTSO, DCAF12L2, RPS6KA2, MFGE8, PWWP3B, COL6A3, BCL2L10, MAF, ZNF532, HEPH, ASAP3, TSPAN9, MMP2, ADAMTS7, RET, ADAM23, C1QTNF5, COL6A1,
PCDHGA3, SPHKAP, RP11-798K23.5, EVA1B, PDZRN3, DTX3, STON1, ITM2C, HOXD13, PTPN13, PCDHGA4, MASP1, CEMIP, CNTN4, NYNRIN, SELENOP, PALLD, ABCA8, SMPDL3A, HOXD12, PCDHGB7, TBC1D3E, OLFML3, EFEMP2, LRFN5,
FBXO32, LAMA4, PTGDR, ZNF454, TCEAL2, WBP1L, POMC, DBX2, NFIX, PLAAT5, RSPO1, DIP2C, PCDHB7, KCNK2, NKAIN2, NLGN1, ZMAT4, ABCA6, LUM, KCND2, PDGFRB, MAN1A1, PCDHGA2, MAGEH1, PAMR1,
CNTNAP3P1, LTBP1, NPR2, LOC100421166, S1PR3, UBE2D3P3, KDR, RAB23, GTF2IP4, USP9YP21, ARMCX3, TMEM204, CALD1, MDK, BRINP1, WIPI1, BGN, ANTXR1, ITM2B, CTSK, NBL1, FRZB, RP11-703I16.3, LRRN1, PCDHGA12,
EBF3, COPZ2, CYS1, SGIP1, MAP6, SHISA4, PCDHGA11, LRCH2, RBMXP4, GPRASP1, C6orf89, SFRP1, KCNT2, XG, FAM131B, GNA14, FNDC4, MDFIC, LRRC66, HPSE2, DIXDC1, ZNF502, LAYN, FAP, AC026369.1,
CDO1, HYDIN2, TMEM132D, LL0XNC01-240C2.1, DOK5, OLFML2B, CLDN23, GSTA4, MKX, SLC7A8, GSN, RFX8, HGF, MTCL3, GSC, CADPS2, TCEAL7, LOX, LRIG1, CLIP2, CSDC2, PGM5P4, ACSS3, FBLN5, GNG8,
NDNF, TSHZ1, SASH1, CLIP3, EPS8, CYP7B1, NEFM, H2BW2, PLPP1, VCAM1, MAGED4B, PROS1, CDH11, SERINC1, DIRC1, ZNF521, IGFBP4, AKAP19, ANO10, TMEM35A, MICU3, ANKRD35, ST8SIA2, ATP5PBP5, MAGED4,
TMEM200A, PBX1, PTGES3P1, PLCXD3, C8orf48, ABCA9, TRPC4, MAGEL2, PURG, TMSB15A, DACT1, CRHR1, TEK, PRKAR1A, NR2F2, GPNMB, PF4V1, ETV1, SHISAL1, TMEM150C, RND3, LRP1, CCDC178, SULF1, PCDHA13
